clathrin coat
Macaca mulatta, Gene Ontology annotations

A membrane coat found on coated pits and some coated vesicles; consists of polymerized clathrin triskelions, each comprising three clathrin heavy chains and three clathrin light chains, linked to the membrane via one of the AP adaptor complexes.

Identifier: GO:0030118
Synonyms: clathrin cage
Parent terms: is a membrane coat
Child terms with annotated genes: clathrin vesicle coat (31); clathrin adaptor complex (29); clathrin coat of coated pit (15); clathrin complex (6)
Aspect: cellular component
Evidence codes: IEA electronic annotation

Genes annotated directly (3):
- CLTA (clathrin light chain A): part of, IEA
- CLTC (clathrin heavy chain): part of, IEA
- KCNQ5 (potassium voltage-gated channel subfamily Q member 5): part of, IEA

Further genes annotated to more specific terms (44):
AFTPH, AP1B1, AP1G1, AP1G2, AP1M1, AP1M2, AP1S1, AP1S2, AP1S3, AP2A1, AP2A2, AP2B1, AP2M1, AP2S1, AP3M1, AP3M2, AP4B1, AP4M1, AP5M1, ARCN1, BAIAP2L2, CLBA1, CLINT1, CLTB, CLTCL1,
ENTHD1, EPN1, EPN2, EPN3, EPS15, EPS15L1, FCHO1, FCHO2, GTF2A1L, NECAP1, NECAP2, PICALM, SGIP1, SLC18A3, STON2, SYNRG, TBC1D5, VPS33A, VPS41
